# EIF4ENIF1

Organism: Homo sapiens
Source: miEAA, NPInter mature

microRNAs (8):
- hsa-miR-182-3p
- hsa-miR-186-3p
- hsa-miR-31-5p
- hsa-miR-379-3p
- hsa-miR-410-3p
- hsa-miR-4644
- hsa-miR-652-3p
- hsa-miR-93-3p
